Organism: Homo sapiens
Source: Harmonizome dataset Pathway Commons Protein-Protein Interactions
Set type: interacting protein
Association: protein-protein associations from low-throughput or high-throughput protein-protein interaction data
Measurement: association by data aggregation

Genes (16):
- C8orf33 (chromosome 8 open reading frame 33)
- CDK5 (cyclin dependent kinase 5)
- CDKN1A (cyclin dependent kinase inhibitor 1A)
- DUSP19 (dual specificity phosphatase 19)
- EP400 (E1A binding protein p400)
- NRF1 (nuclear respiratory factor 1)
- NUDT3 (nudix hydrolase 3)
- PIK3CB (phosphatidylinositol-4,5-bisphosphate 3-kinase catalytic subunit beta)
- PLAU (plasminogen activator, urokinase)
- POLDIP2 (DNA polymerase delta interacting protein 2)
- RAP1B (RAP1B, member of RAS oncogene family)
- STAMBP (STAM binding protein)
- SUMO2 (small ubiquitin like modifier 2)
- TK1 (thymidine kinase 1)
- UBC (ubiquitin C)
- VHL (von Hippel-Lindau tumor suppressor)

Set: ALAS1
5'-aminolevulinate synthase 1. This gene encodes the mitochondrial enzyme which is catalyzes the rate-limiting step in heme (iron-protoporphyrin) biosynthesis. The enzyme encoded by this gene is the housekeeping enzyme; a separate gene encodes a form of the enzyme that is specific for erythroid tissue. The level of the mature encoded protein is regulated by heme: high levels of heme down-regulate the mature enzyme in mitochondria while low heme levels up-regulate. A pseudogene of this gene is located on chromosome 12. Alternative splicing results in multiple transcript variants encoding different isoforms. [provided by RefSeq, Jan 2015] (NCBI Entrez Gene Database, 211)
Link: http://www.ncbi.nlm.nih.gov/gene/211
